# 2,3,4,6-TETRACHLOROPHENOL

Organism: Homo sapiens
Source: DSigDB
Evidence: text mining of abstracts

Genes named with it (1):
- SPINK1 (serine peptidase inhibitor Kazal type 1): PMID 20845985, 20810175, 21295817, 22542205, 24984465, 22863949
